Dilated Cardiomyopathy MP:0002795
Mus musculus, Enrichr library MGI Mammalian Phenotype Level 4 2024

Set type: genes associated with a phenotype
Resource: http://www.informatics.jax.org/

Genes (57):
A1cf, Abca5, Ace2, Cap2, Cav1, Cox7a1, Csrp3, Ctnna3, Ctsl, Des, Fkbp1a, Gas2l3, Gja5, Hbegf, Hexim1, Hnrnpa1, Ighmbp2, Irx4, Kras, Large1, Ldb3, Lemd2, Lmna, Lmod2, Lpo,
Lrrc10, Ly6e, Mcoln1, Mrgprd, Mrps12, Mybpc3, Myh10, Myh11, Myh6, Myl2, Nexn, Ngf, Opa3, Pdlim3, Pdlim5, Ppp1r13l, Ppp3r1, Ptpn11, Raf1, Rbm20, RNR2, Scn5a, Sgcd, Slc6a4, Slc6a6,
Sod2, Tbx20, Timp3, Tnnt2, Trim54, Ttn, Zmpste24
